# hairy ears

Organism: Mus musculus
Source: Mouse Genome Informatics, Mammalian Phenotype annotations of single-gene genotypes

excessive hair growth on the external ear; may involve the meatal opening, pinnae or external rim

Genes whose perturbation gives this phenotype (1):
- Eh (hairy ears): Eh/Eh<+>

Identifier: MP:0030075
Synonyms: auricular hypertrichosis; ear hypertrichosis; hairy pinna
Parent terms: is a excessive hair; is a abnormal outer ear morphology
